# rRNA base methylation

Organism: Gallus gallus
Source: Gene Ontology annotations
Aspect: biological process
Evidence codes: IBA biological aspect of ancestor; IEA electronic annotation

The addition of a methyl group to an atom in the nucleoside base portion of a nucleotide residue in an rRNA molecule.

Genes annotated directly (6):
- EMG1 (EMG1, N1-specific pseudouridine methyltransferase): involved in, IEA; IBA
- FDXACB1 (ferredoxin-fold anticodon binding domain containing 1): involved in, IEA; IBA
- METTL15 (methyltransferase 15, mitochondrial 12S rRNA N4-cytidine): involved in, IBA; IEA
- NOP2 (NOP2 nucleolar protein): involved in, IBA
- NSUN5 (NOP2/Sun RNA methyltransferase family member 5): involved in, IBA; IEA
- SPOUT1 (SPOUT domain containing methyltransferase 1): involved in, IEA

Further genes annotated to more specific terms (1):
WBSCR22

Identifier: GO:0070475
Parent terms: is a rRNA methylation
Child terms with annotated genes: rRNA (guanine-N7)-methylation (1)
